Organism: Mus musculus
Source: Alliance of Genome Resources curated wild-type expression (part 2 of 4)
Aspect: anatomical structure
Further genes annotated only to more specific terms: 3197

Genes expressed here, continued:
- Epha4: (TS17, RNA in situ) PMID:15037550; (TS19, RNA in situ) PMID:7609620
- Ephb3: (TS17, RNA in situ) PMID:7947319
- Erf: (TS15, RNA in situ) PMID:20059953; (TS17, RNA in situ) PMID:20059953; 1 more
- Erg: (TS17, RNA in situ) PMID:12466854; (TS17, RNA in situ) PMID:20059953; 5 more
- Eri1 (exoribonuclease 1): (TS19, RNA in situ) PMID:20059953
- Esrrg: (TS20, RNA in situ) PMID:10631096
- Etnk2: (TS21, RT-PCR) PMID:18755794
- Ets1: (TS19, western) PMID:22340503
- Ets2: (TS22, RNA in situ) PMID:12466854; (TS19, western) PMID:22340503; 6 more
- Etv4: (TS19, RT-PCR) PMID:28169396; (TS19, western) PMID:22340503
- Etv5: (TS19, western) PMID:22340503; (TS19, RT-PCR) PMID:28169396; 3 more
- Eva1c: (TS22, RNA in situ) PMID:12466854; (TS17, RNA in situ) PMID:12466854
- Evx2 (even-skipped homeobox 2): (TS19, RNA in situ) PMID:20059953
- Ewsr1: (TS17, RNA in situ) PMID:20059953
- Ext1: (TS19, RNA in situ) PMID:9703997; (TS19, RNA in situ) PMID:10878610; 3 more
- Ext2: (TS17, RNA in situ) PMID:10878610; (TS19, RNA in situ) PMID:10878610; 1 more
- Extl1: (TS21, RNA in situ) PMID:10878610; (TS19, RNA in situ) PMID:10878610; 1 more
- Eya1: (TS21, RNA in situ) PMID:9915577; (TS21, RT-PCR) PMID:20956555; 3 more
- Eya2: (TS20, RNA in situ) PMID:9006082; (TS19, RNA in situ) PMID:9006082; 1 more
- Eya3: (TS15, RNA in situ) PMID:20059953; (TS17, RNA in situ) PMID:20059953; 1 more
- Eya4: (TS19, RNA in situ) PMID:20059953; (TS17, RNA in situ) PMID:20059953; 1 more
- Ezh2: (TS19, RNA in situ) PMID:15520282; (TS19, RNA in situ) PMID:20059953
- Faap20: (TS19, knock-in reporter) PMID:25917546
- Fam181b: (TS17, RNA in situ) PMID:26407640
- Fam89b: (TS17, RNA in situ) PMID:12533789; (TS24, northern) PMID:10512749
- Fat1: (TS17, RNA in situ) PMID:10741417; (TS16, RNA in situ) PMID:10741417; 1 more
- Fblim1: (TS15, RNA in situ) PMID:20059953; (TS17, RNA in situ) PMID:20059953; 1 more
- Fbxl22: (TS23, RNA in situ) PMID:21267068
- Fbxo32: (TS17, RNA in situ) PMID:16870172
- Fdps: (TS23, RNA in situ) PMID:21267068
- Fem1c (fem 1 homolog c): (TS19, RNA in situ) PMID:20059953
- Fgf1 (fibroblast growth factor 1): (TS21, northern) PMID:2318343
- Fgf13: (TS20, RNA in situ) PMID:10644718
- Fgf2: (TS21, RT-PCR) PMID:11573950; (TS21, northern) PMID:2318343; 1 more
- Fgf20 (fibroblast growth factor 20): (TS17, RNA in situ) PMID:11900978; (TS16, RNA in situ) PMID:11900978; 1 more
- Fgf4: (TS17, RNA in situ) PMID:15075292; (TS15, RNA in situ) PMID:8565825; 3 more
- Fgf5: (TS21, northern) PMID:2318343
- Fgf8: (TS15, RNA in situ) PMID:11493522; (TS15, RNA in situ) PMID:10079220; 9 more
- Fgf9: (TS21, RNA in situ) PMID:11900978; (TS19, RT-PCR) PMID:28169396; 3 more
- Fgfr1: (TS19, RT-PCR) PMID:28169396
- Fgfr2: (TS22, RNA in situ) PMID:8393815; (TS19, RT-PCR) PMID:28169396; 1 more
- Fgfr3: (TS24, RT-PCR) PMID:10607835; (TS19, RT-PCR) PMID:28169396
- Fgfr4: (TS19, RT-PCR) PMID:28169396
- Fgl2: (TS21, immunohistochemistry) PMID:14742694
- Fhl1: (TS23, RNA in situ) PMID:21267068; (TS22, RNA in situ) PMID:10906474
- Fjx1: (TS15, RNA in situ) PMID:16145673; (TS15, RNA in situ) PMID:10072791
- Fkbp3: (TS15, RNA in situ) PMID:15908283
- Fli1: (TS17, RNA in situ) PMID:20059953; (TS17, RNA in situ) PMID:12466854; 1 more
- Flrt2: (TS18, RNA in situ) PMID:16872596
- Flrt3: (TS18, RNA in situ) PMID:16872596
- Flt1: (TS15, RNA in situ) PMID:8573716
- Fmn1: (TS17, RT-PCR) PMID:7517224; (TS17, RNase protection) PMID:7517224; 6 more
- Fn1: (TS17, RNA in situ) PMID:16911276
- Fosl2: (TS25, RT-PCR) PMID:7700631; (TS22, RT-PCR) PMID:7700631; 5 more
- Foxb1: (TS19, RNA in situ) PMID:20059953
- Foxc1 (forkhead box C1): (TS15, RNA in situ) PMID:20059953; (TS19, RNA in situ) PMID:20059953
- Foxc2: (TS20, RNA in situ) PMID:8674414; (TS19, RNA in situ) PMID:20059953
- Foxf1: (TS20, RNA in situ) PMID:27166834
- Foxl1: (TS20, RNA in situ) PMID:8674414
- Foxm1: (TS19, RNA in situ) PMID:20059953; (TS22, northern) PMID:9108152
- Foxo3: (TS19, RNA in situ) PMID:20059953
- Foxp1: (TS17, RNA in situ) PMID:20059953; (TS15, RNA in situ) PMID:20059953
- Foxp4: (TS19, RNA in situ) PMID:20059953
- Frk: (TS23, RNA in situ) PMID:21267068
- Frzb: (TS20, northern) PMID:9671940; (TS23, northern) PMID:9671940; 1 more
- Fscn1: (TS17, RNA in situ) PMID:15465486; (TS20, RNA in situ) PMID:15465486; 2 more
- Fst: (TS20, RNA in situ) PMID:7821227; (TS21, RNA in situ) PMID:7821227
- Fstl1: (TS27, RNA in situ) PMID:19595790; (TS23, RNA in situ) PMID:21267068; 1 more
- Fubp1: (TS19, RNA in situ) PMID:20059953
- Fus (fused in sarcoma): (TS19, RNA in situ) PMID:20059953; (TS17, RNA in situ) PMID:20059953
- Fzd1: (TS23, RNA in situ) PMID:21267068
- Fzd10: (TS17, RNA in situ) PMID:19056517; (TS20, RNA in situ) PMID:19056517
- Fzd3: (TS15, RNA in situ) PMID:10559494; (TS17, RNA in situ) PMID:10559494; 1 more
- Fzd8: (TS24, RNA in situ) PMID:18245445
- G2e3 (G2/M-phase specific E3 ubiquitin ligase): (TS17, knock-in reporter) PMID:18511420
- Gabpa: (TS17, RNA in situ) PMID:12466854; (TS19, western) PMID:22340503; 2 more
- Gabpb1: (TS19, RNA in situ) PMID:20059953; (TS22, RNA in situ) PMID:15656975
- Galnt18: (TS23, RNA in situ) PMID:21267068
- Gapdh (glyceraldehyde-3-phosphate dehydrogenase): (TS17, RT-PCR) PMID:41986232; (TS19, RT-PCR) PMID:41986232; 1 more
- Gart: (TS17, RNA in situ) PMID:12466854
- Gas1: (TS20, RNA in situ) PMID:11231094
- Gas6: (TS23, RNA in situ) PMID:21267068
- Gata2: (TS19, RNA in situ) PMID:20059953
- Gata3: (TS17, RNA in situ)
- Gatd3a: (TS17, RNA in situ) PMID:12466854
- Gbx2: (TS15, RNA in situ) PMID:20059953; (TS17, RNA in situ) PMID:12799077; 3 more
- Gcm1: (TS19, RNA in situ) PMID:20059953
- Gdf1: (TS17, RNA in situ) PMID:11071769
- Gdf11 (growth differentiation factor 11): (TS22, RNA in situ) PMID:16964608
- Gdf5: (TS20, RNA in situ) PMID:10631182; (TS20, RNA in situ) PMID:21278629; 4 more
- Gdi2: (TS24, RNA in situ) PMID:7543319
- Get1: (TS17, RNA in situ) PMID:12466854
- Gga2: (TS17, RNA in situ) PMID:12533789
- Gja1: (TS20, RNA in situ) PMID:14729836; (TS19, RNA in situ) PMID:20510229; 2 more
- Gjb2: (TS19, RNA in situ) PMID:20510229
- Gjc1: (TS15, knock-in reporter) PMID:10903175
- Gldc: (TS17, RNA in situ) PMID:25736695; (TS15, RNA in situ) PMID:25736695
- Gli1: (TS15, RNA in situ) PMID:20059953; (TS19, RNA in situ) PMID:20059953; 10 more
- Gli2: (TS14, RNA in situ) PMID:9438426; (TS19, RNA in situ) PMID:8150204; 2 more
- Gli3: (TS17, western) PMID:19877275; (TS17, western) PMID:10693759; 14 more
- Gm27544: (TS18, RT-PCR) PMID:17911046; (TS20, RNA in situ) PMID:17911046
- Gm29348: (TS15, RT-PCR) PMID:41986232
- Gmcl1: (TS19, RNA in situ) PMID:20059953
- Gmeb1: (TS19, RNA in situ) PMID:20059953
- Gna13: (TS15, RNA in situ) PMID:18924241
- Gnas: (TS18, RNA in situ) PMID:11118888
- Gnasas1: (TS17, RNA in situ) PMID:11118888
- Gnb1: (TS17, knock-in reporter) PMID:20186915
- Gng10: (TS23, RNA in situ) PMID:21267068
- Golga5: (TS20, RNA in situ) PMID:28509431
- Golgb1: (TS20, RNA in situ) PMID:28509431
- Golph3: (TS19, RT-PCR) PMID:9021147
- Gpc1: (TS17, RNA in situ) PMID:17107664; (TS15, RNA in situ) PMID:17107664
- Gpc2: (TS15, RNA in situ) PMID:17107664; (TS17, RNA in situ) PMID:17107664
- Gpc3: (TS15, RNA in situ) PMID:17107664; (TS17, RNA in situ) PMID:17107664
- Gpc4: (TS15, RNA in situ) PMID:17107664; (TS17, RNA in situ) PMID:17107664
- Gpc5: (TS17, RNA in situ) PMID:17107664
- Gpc6: (TS17, RNA in situ) PMID:17107664; (TS15, RNA in situ) PMID:17107664
- Gpi1: (TS20, RNA in situ) PMID:18537943
- Gpld1: (TS24, western) PMID:15946906; (TS24, RT-PCR) PMID:15946906; 3 more
- Gpx3: (TS20, RNA in situ) PMID:21948268; (TS17, RNA in situ) PMID:21948268; 1 more
- Gpx4: (TS19, RNA in situ) PMID:16458079
- Gpx8: (TS23, RNA in situ) PMID:21267068
- Grb10: (TS17, RNA in situ) PMID:12533789; (TS23, RNA in situ) PMID:21267068
- Grem1: (TS19, RNA in situ) PMID:10208746; (TS17, RNA in situ) PMID:10208746
- Grhl2: (TS19, RNA in situ) PMID:20059953
- Grk2: (TS17, RNA in situ) PMID:11044616; (TS15, RNA in situ) PMID:11044616
- Gsc (goosecoid homeobox): (TS19, RNA in situ) PMID:20059953; (TS17, RNA in situ) PMID:9598346; 3 more
- Gstm6: (TS21, RT-PCR) PMID:19098141
- Gtf2ird1: (TS15, immunohistochemistry) PMID:12971990; (TS17, RNA in situ) PMID:10861001; 8 more
- Gtf3c4: (TS19, RNA in situ) PMID:20059953
- H2-T10: (TS23, RNA in situ) PMID:21267068
- H2-T22: (TS23, RNA in situ) PMID:21267068
- H2ac19: (TS23, RNA in situ) PMID:21267068
- H2bc4: (TS17, RNA in situ) PMID:12466854
- H3f3a: (TS21, knock-in reporter) PMID:10556297; (TS20, knock-in reporter) PMID:10556297; 1 more
- Hand1: (TS18, RNA in situ) PMID:12666206; (TS19, RNA in situ) PMID:12666206; 3 more
- Hand2: (TS18, RNA in situ) PMID:12351180; (TS16, RNA in situ) PMID:9671575; 7 more
- Hand2os1: (TS19, RT-PCR) PMID:31422919
- Hbegf (heparin-binding EGF-like growth factor): (TS15, RNA in situ) PMID:15533812
- Hbp1: (TS19, RNA in situ) PMID:20059953
- Hdac2: (TS22, western) PMID:25329411
- Hdac3: (TS16, RNA in situ) PMID:20979029
- Hdnr: (TS19, RT-PCR) PMID:31422919
- Hemk2 (HemK methyltransferase 2, ETF1 glutamine and histone H4 lysine): (TS17, RNA in situ) PMID:12466854
- Hes1: (TS17, RNA in situ) PMID:20059953
- Hes6: (TS19, RNA in situ) PMID:20059953
- Hgf: (TS21, northern) PMID:12351166; (TS23, northern) PMID:12351166; 7 more
- Hgs: (TS19, western) PMID:37573008; (TS17, western) PMID:37573008; 2 more
- Hhat: (TS17, RNA in situ) PMID:15075292
- Hhex: (TS19, RNA in situ) PMID:20059953
- Hhip: (TS17, RNA in situ) PMID:15075292
- Hic1: (TS22, knock-in reporter) PMID:21309068; (TS21, knock-in reporter) PMID:21309068; 4 more
- Hif1a: (TS17, RNA in situ) PMID:20059953; (TS19, RNA in situ) PMID:20059953; 2 more
- Hira: (TS17, RT-PCR) PMID:11804793
- Hivep2: (TS19, RNA in situ) PMID:20059953; (TS17, RNA in situ) PMID:20059953; 1 more
- Hk1: (TS17, RNA in situ) PMID:16870172
- Hkdc1: (TS23, RNA in situ) PMID:21267068
- Hlcs: (TS17, RNA in situ) PMID:12466854
- Hltf: (TS17, knock-in reporter) PMID:22452792
- Hlx (H2.0-like homeobox): (TS20, RNase protection) PMID:1672660; (TS20, RNA in situ) PMID:8901056; 3 more
- Hmg20b: (TS19, RNA in situ) PMID:20059953
- Hmga1: (TS20, northern) PMID:7651535; (TS25, northern) PMID:7651535; 6 more
- Hmga2: (TS23, northern) PMID:7651535; (TS19, northern) PMID:7651535; 9 more
- Hmgb1: (TS17, RNA in situ) PMID:21384471; (TS17, RNA in situ) PMID:8180479
- Hmgb2: (TS15, RNA in situ) PMID:20059953; (TS19, RNA in situ) PMID:20059953; 2 more
- Hmgcs1: (TS19, RNA in situ) PMID:20059953
- Hmgn1: (TS17, RNA in situ) PMID:12466854; (TS22, RNA in situ) PMID:12466854
- Hmgn2: (TS15, RNA in situ) PMID:20059953; (TS17, RNA in situ) PMID:20059953
- Hmgn3: (TS19, RNA in situ) PMID:20059953
- Hnrnpab: (TS17, RNA in situ) PMID:20059953; (TS17, RNA in situ) PMID:12533789; 2 more
- Hnrnpd: (TS21, western) PMID:11103939; (TS17, RNA in situ) PMID:11103939; 1 more
- Hnrnpr: (TS17, RNA in situ) PMID:20059953; (TS19, RNA in situ) PMID:20059953; 1 more
- Hnrnpu: (TS14, RNA in situ) PMID:14613977
- Hottip: (TS19, RT-PCR) PMID:26633036
- Hoxa10: (TS19, RNA in situ) PMID:20059953; (TS21, RNA in situ) PMID:8625796
- Hoxa11 (homeobox A11): (TS23, knock-in reporter) PMID:18942146; (TS17, RNA in situ) PMID:20059953; 9 more
- Hoxa11os: (TS19, RNA in situ) PMID:9342041; (TS19, RT-PCR) PMID:9745033
- Hoxa13: (TS19, RNA in situ) PMID:11543619; (TS20, RNase protection) PMID:10625554; 2 more
- Hoxa2 (homeobox A2): (TS15, RNA in situ) PMID:8102800
- Hoxa3 (homeobox A3): (TS15, RNA in situ) PMID:8102800; (TS17, RNA in situ) PMID:9053326
- Hoxa4 (homeobox A4): (TS21, RNA in situ) PMID:2576648; (TS19, RNA in situ) PMID:20059953; 2 more
- Hoxa5: (TS15, RNA in situ) PMID:20059953; (TS18, RT-PCR) PMID:30242124; 3 more
- Hoxa6: (TS19, RNA in situ) PMID:20059953
- Hoxa7: (TS17, RNA in situ) PMID:20059953; (TS19, RNA in situ) PMID:20059953; 1 more
- Hoxa9: (TS17, RNA in situ) PMID:20059953; (TS19, RT-PCR) PMID:40082722; 3 more
- Hoxb1: (TS15, RNA in situ) PMID:20059953
- Hoxb13: (TS19, RNA in situ) PMID:20059953
- Hoxb5: (TS17, RNA in situ) PMID:20059953; (TS21, RNase protection) PMID:1989904; 1 more
- Hoxb6: (TS15, RNA in situ) PMID:20059953; (TS17, RNA in situ) PMID:20059953
- Hoxb7: (TS15, RNA in situ) PMID:20059953
- Hoxb9: (TS20, RT-PCR) PMID:9892669
- Hoxc10: (TS17, RNA in situ) PMID:20059953; (TS19, RNA in situ) PMID:20059953; 1 more
- Hoxc12: (TS20, RNA in situ) PMID:33199643; (TS19, RNA in situ) PMID:20059953
- Hoxc13: (TS17, RNA in situ) PMID:20059953; (TS20, RNA in situ) PMID:33199643; 2 more
- Hoxc4: (TS15, RNA in situ) PMID:20059953; (TS19, RNA in situ) PMID:20059953; 1 more
- Hoxc5: (TS15, RNA in situ) PMID:20059953; (TS19, RNA in situ) PMID:20059953; 1 more
- Hoxc6: (TS17, RNA in situ) PMID:20059953; (TS19, RNA in situ) PMID:20059953; 1 more
- Hoxc9: (TS19, RNA in situ) PMID:20059953
- Hoxd10: (TS14, RNA in situ) PMID:8099264; (TS15, RNA in situ) PMID:20059953; 8 more
- Hoxd11: (TS17, RNA in situ) PMID:7925020; (TS19, RNA in situ) PMID:7925020; 11 more
- Hoxd12: (TS19, RNA in situ) PMID:12217321; (TS19, RNA in situ) PMID:11543619; 12 more
- Hoxd13: (TS23, RNA in situ) PMID:1685889; (TS15, RNA in situ) PMID:20059953; 13 more
- Hoxd3 (homeobox D3): (TS15, RNA in situ) PMID:10079220
- Hoxd4: (TS15, RNA in situ) PMID:9272954; (TS15, RNA in situ) PMID:20059953; 7 more
- Hoxd8: (TS21, RNA in situ) PMID:7768176
- Hoxd9: (TS20, RT-PCR) PMID:9892669; (TS18, northern) PMID:1348690; 7 more
- Hs3st3b1: (TS19, RNA in situ) PMID:20510229
- Hs6st2: (TS18, RNA in situ) PMID:15499561
- Hs6st3: (TS22, RNA in situ) PMID:15499561
- Hsf2bp: (TS17, RNA in situ) PMID:12466854
- Hsf3: (TS17, RNA in situ) PMID:20059953
- Hsp90ab1: (TS15, RNA in situ) PMID:20059953; (TS17, RNA in situ) PMID:20059953; 1 more
- Hspa13 (heat shock protein family A (Hsp70) member 13): (TS17, RNA in situ) PMID:12466854
- Hspa8: (TS19, western) PMID:9431456; (TS22, western) PMID:9431456
- Hspg2: (TS21, northern) PMID:11357198; (TS20, northern) PMID:11357198; 2 more
- Hsph1: (TS22, western) PMID:9431456; (TS19, western) PMID:9431456
- Htatip2: (TS19, RNA in situ) PMID:20059953
- Htatsf1: (TS15, RNA in situ) PMID:20059953
- Hunk: (TS15, RNA in situ) PMID:12466855; (TS17, RNA in situ) PMID:12466854; 1 more
- Ibsp: (TS26, northern) PMID:10213384
- Id1: (TS14, RNA in situ) PMID:1361374; (TS22, RNA in situ) PMID:1361374; 3 more
- Id2: (TS19, RNA in situ) PMID:20059953; (TS17, RNA in situ) PMID:8922523; 2 more
- Id3: (TS15, RNA in situ) PMID:8922523; (TS15, RNA in situ) PMID:20059953; 2 more
- Ifitm1: (TS22, knock-in reporter) PMID:23115618; (TS21, knock-in reporter) PMID:23115618
- Ifnar1: (TS22, RNA in situ) PMID:12466854; (TS17, RNA in situ) PMID:12466854
- Ifnar2: (TS22, RNA in situ) PMID:12466854
- Ifngr2: (TS22, RNA in situ) PMID:12466854; (TS17, RNA in situ) PMID:12466854
- Ift88 (intraflagellar transport 88): (TS20, western) PMID:19036983
- Igdcc3: (TS17, RNA in situ) PMID:12533789
- Igf1: (TS19, RNA in situ) PMID:17229811
- Igf2: (TS23, RNA in situ) PMID:21267068
- Igf2bp1: (TS17, knock-in reporter) PMID:15121863; (TS17, RNA in situ) PMID:15121863
- Igf2r: (TS15, knock-in reporter) PMID:9076684
- Igfbp2: (TS21, RNA in situ) PMID:10926090; (TS22, RNA in situ) PMID:10926090
- Igfbp4: (TS15, RNA in situ) PMID:18528331
- Igfbp5: (TS20, RNA in situ) PMID:10926090; (TS21, RNA in situ) PMID:10926090; 1 more
- Igsf9: (TS17, RNA in situ) PMID:11991715
- Ihh: (TS18, RNA in situ) PMID:11735226
- Il10rb: (TS22, RNA in situ) PMID:12466854; (TS17, RNA in situ) PMID:12466854
- Il11ra1: (TS23, RNA in situ) PMID:21267068
- Il11ra2: (TS23, RNA in situ) PMID:21267068
- Il16: (TS23, RNA in situ) PMID:21267068
- Il17rd: (TS20, RNA in situ) PMID:11960706; (TS16, RNA in situ) PMID:11960706
- Ilf3: (TS17, RNA in situ) PMID:20059953; (TS19, RNA in situ) PMID:20059953; 1 more
- Ing2: (TS19, RNA in situ) PMID:20059953; (TS15, RNA in situ) PMID:20059953; 1 more
- Inhbb: (TS21, RNA in situ) PMID:7821227
- Inka1: (TS17, knock-in reporter) PMID:20175189; (TS23, knock-in reporter) PMID:20175189; 3 more
- Inppl1: (TS23, RNA in situ) PMID:21267068
- Insm2: (TS19, RNA in situ) PMID:20059953; (TS17, RNA in situ) PMID:20059953
- Irf2: (TS19, RNA in situ) PMID:20059953
- Irf6: (TS19, RNA in situ) PMID:20059953
- Irs4: (TS17, RT-PCR) PMID:28821740; (TS21, RT-PCR) PMID:28821740; 4 more
- Irx1: (TS17, RNA in situ) PMID:11520674
- Irx2: (TS17, RNA in situ) PMID:9486539; (TS17, RNA in situ) PMID:11472848; 2 more
- Irx3: (TS19, RNA in situ) PMID:20059953; (TS15, RNA in situ) PMID:20059953; 2 more
- Irx5: (TS19, RNA in situ) PMID:20059953; (TS17, RNA in situ) PMID:20059953; 1 more
- Irx6: (TS15, RNA in situ) PMID:11520674; (TS15, RNA in situ) PMID:20059953
- Islr (immunoglobulin superfamily containing leucine-rich repeat): (TS23, RNA in situ) PMID:21267068; (TS17, RNA in situ) PMID:18848646
- Ist1: (TS17, western) PMID:37573008; (TS17, RT-PCR) PMID:37573008; 2 more
- Itga6: (TS14, RNA in situ) PMID:15366018
- Itgb2: (TS17, RNA in situ) PMID:12466854
- Itsn1 (intersectin 1 (SH3 domain protein 1A)): (TS17, RNA in situ) PMID:12466854
- Jade1: (TS20, knock-in reporter) PMID:14612400
- Jag1: (TS19, RNA in situ) PMID:9108364
- Jag2: (TS17, RNA in situ) PMID:9817915; (TS20, RNA in situ) PMID:9817915; 1 more
- Jam2: (TS17, RNA in situ) PMID:12466854; (TS22, RNA in situ) PMID:12466854
- Jam3: (TS23, RNA in situ) PMID:21267068
- Jarid2: (TS15, RNA in situ) PMID:20059953; (TS17, RNA in situ) PMID:20059953; 1 more
- Jmjd1c: (TS19, RNA in situ) PMID:20059953
- Jun: (TS21, western) PMID:31092598; (TS19, RNA in situ) PMID:20059953
- Kank1 (KN motif and ankyrin repeat domains 1): (TS17, RNA in situ) PMID:20059953
- Kank2: (TS19, RNA in situ) PMID:20059953
- Kat7: (TS19, RNA in situ) PMID:20059953
- Kat8 (K(lysine) acetyltransferase 8): (TS19, RNA in situ) PMID:20059953
- Kcne1: (TS17, RNA in situ) PMID:12466854
- Kcnj14: (TS23, RNA in situ) PMID:21267068
- Kcnj15 (potassium inwardly-rectifying channel, subfamily J, member 15): (TS22, RNA in situ) PMID:12466854; (TS17, RNA in situ) PMID:12466854; 1 more
- Kcnk2: (TS23, RNA in situ) PMID:21267068
- Kcnq1: (TS20, RT-PCR) PMID:9799609
- Kctd11: (TS16, RNA in situ) PMID:12186855
- Kdm1a: (TS17, RT-PCR) PMID:39817906; (TS21, RT-PCR) PMID:39817906; 1 more
- Kdm2a: (TS22, knock-in reporter) PMID:25463925; (TS20, knock-in reporter) PMID:25463925
- Kdm5a: (TS19, RNA in situ) PMID:20059953
- Kdm5c: (TS15, RNA in situ) PMID:20059953
- Kdr: (TS24, RNA in situ) PMID:20439428
- Khdrbs1: (TS17, RNA in situ) PMID:20059953; (TS15, RNA in situ) PMID:20059953
- Kif11: (TS19, knock-in reporter) PMID:18474226; (TS17, knock-in reporter) PMID:18474226
- Kif2c: (TS23, RNA in situ) PMID:21267068
- Kin: (TS19, RNA in situ) PMID:20059953; (TS17, RNA in situ) PMID:20059953
- Kit: (TS17, RNA in situ) PMID:8806824
- Klf12: (TS15, RNA in situ) PMID:20059953; (TS19, RNA in situ) PMID:20059953
- Klf3: (TS19, RNA in situ) PMID:20059953
- Kras: (TS23, RT-PCR) PMID:9362444; (TS20, RT-PCR) PMID:9362444
- Krit1: (TS20, RNA in situ) PMID:12204286; (TS17, RNA in situ) PMID:12204286; 1 more
- Krt5: (TS19, RNA in situ) PMID:20510229
- Krtap11-1: (TS17, RNA in situ) PMID:12466854; (TS22, RNA in situ) PMID:12466854
- Krtap12-1: (TS17, RNA in situ) PMID:12466854
- Ksr1 (kinase suppressor of ras 1): (TS17, immunohistochemistry) PMID:12133899
- Lbx1: (TS17, RNA in situ) PMID:9622616; (TS17, RNA in situ) PMID:10079225; 2 more
- Lca5: (TS17, RNA in situ) PMID:12466854
- Ldb1: (TS19, RNA in situ) PMID:20059953; (TS23, RNA in situ) PMID:10431247
- Ldb2: (TS23, RNA in situ) PMID:10431247; (TS15, RNA in situ) PMID:20059953; 2 more
- Lef1 (lymphoid enhancer binding factor 1): (TS15, RNA in situ) PMID:20059953; (TS19, RNA in situ) PMID:20510229
- Lfng: (TS20, northern) PMID:10341080
- Lgals1: (TS23, RNA in situ) PMID:21267068
- Lgr4 (leucine-rich repeat-containing G protein-coupled receptor 4): (TS22, RT-PCR) PMID:29769720
- Lgr5: (TS22, RT-PCR) PMID:29769720
- Lgr6: (TS22, RT-PCR) PMID:29769720
- Lhfpl6: (TS23, RNA in situ) PMID:21267068
- Lhx2: (TS15, RNA in situ) PMID:20059953; (TS19, RNA in situ) PMID:20059953; 5 more
- Lhx9: (TS17, RNA in situ) PMID:10330499; (TS17, RNA in situ) PMID:20059953; 2 more
- Lif: (TS24, RNase protection) PMID:10202003
- Limd1: (TS17, RNA in situ) PMID:12533789
- Lin28a: (TS15, RNA in situ) PMID:20059953; (TS17, RNA in situ) PMID:20059953
- Lmbr1: (TS20, northern) PMID:10945466; (TS19, RT-PCR) PMID:25252942; 1 more
- Lmo1: (TS19, RNA in situ) PMID:20059953
- Lmo2: (TS19, RNA in situ) PMID:20059953; (TS15, RNA in situ) PMID:20059953; 1 more
- Lmo4: (TS19, RNA in situ) PMID:20059953; (TS17, RNA in situ) PMID:20059953
- Lmx1b: (TS15, RNA in situ) PMID:20059953; (TS20, RNA in situ) PMID:41986232; 7 more
- Lpar1: (TS17, RNA in situ) PMID:18924241; (TS20, RNA in situ) PMID:18924241; 1 more
- Lpar2: (TS20, RNA in situ) PMID:18924241; (TS15, RNA in situ) PMID:18924241; 2 more
- Lpar4 (lysophosphatidic acid receptor 4): (TS17, RNA in situ) PMID:18924241; (TS20, RNA in situ) PMID:18924241; 1 more
- Lrba: (TS19, RNA in situ) PMID:19482073
- Lrfn1: (TS17, RNA in situ) PMID:18848646
- Lrfn3: (TS17, RNA in situ) PMID:18848646
- Lrfn4: (TS17, RNA in situ) PMID:18848646
- Lrig1: (TS17, RNA in situ) PMID:18848646
- Lrig2: (TS17, RNA in situ) PMID:18848646
- Lrig3: (TS17, RNA in situ) PMID:18848646
- Lrp4: (TS20, RT-PCR) PMID:16517118
- Lrrc14: (TS16, RNA in situ) PMID:19720120; (TS18, RNA in situ) PMID:19720120; 2 more
- Lrrc3: (TS17, RNA in situ) PMID:12466854
- Lrrc4b: (TS17, RNA in situ) PMID:18848646
- Lrrn1: (TS17, RNA in situ) PMID:18848646; (TS23, RNA in situ) PMID:21267068
- Lsamp: (TS20, RNA in situ) PMID:39349721
- Lsm4: (TS17, RNA in situ) PMID:20059953; (TS19, RNA in situ) PMID:20059953
- Lss: (TS22, RNA in situ) PMID:12466854; (TS17, RNA in situ) PMID:12466854; 1 more
- Ltbp3: (TS24, RNA in situ) PMID:7730318; (TS21, RNA in situ) PMID:7730318
- Ltn1: (TS17, RNA in situ) PMID:12466854
- Luc7l: (TS19, RT-PCR) PMID:15474286; (TS28, RT-PCR) PMID:15474286; 4 more
- Lypd1: (TS23, RNA in situ) PMID:21267068
- Lzts2: (TS17, RNA in situ) PMID:21949185; (TS20, RNA in situ) PMID:21949185; 1 more
- Lzts3: (TS19, RNA in situ) PMID:21949185; (TS20, RNA in situ) PMID:21949185
- Mab21l1: (TS20, RNA in situ) PMID:10556287; (TS17, RNA in situ) PMID:10349626; 3 more
- Mab21l2: (TS20, RNA in situ) PMID:10556287; (TS19, RNA in situ) PMID:19482073; 2 more
- Maf: (TS21, RT-PCR) PMID:21628412
- Mafb: (TS17, RNA in situ) PMID:20059953; (TS19, RNA in situ) PMID:20059953
- Maff: (TS17, RNA in situ) PMID:20059953; (TS15, RNA in situ) PMID:20059953; 1 more
- Mafg: (TS25, RT-PCR) PMID:11025215
- Maged1: (TS20, RNA in situ) PMID:12754255; (TS19, RNA in situ) PMID:20059953; 2 more
- Maged2: (TS17, RNA in situ) PMID:12533789
- Magi2 (membrane associated guanylate kinase, WW and PDZ domain containing 2): (TS20, RNA in situ) PMID:14529612
- Map1lc3a: (TS19, RNA in situ) PMID:18069693
- Map1lc3b: (TS19, RNA in situ) PMID:18069693
- Map3k20: (TS15, RNA in situ) PMID:26755636
- Map3k7cl: (TS17, RNA in situ) PMID:12466854
- Map4k1: (TS24, northern) PMID:9003777
- Mapk1: (TS19, immunohistochemistry) PMID:15273746
- Mapk3: (TS19, immunohistochemistry) PMID:15273746
- Matn1: (TS25, RT-PCR) PMID:8665920; (TS27, northern) PMID:8665920; 8 more
- Matr3: (TS17, knock-in reporter) PMID:25574029; (TS24, RT-PCR) PMID:25574029; 3 more
- Maz: (TS22, RNA in situ) PMID:29432158
- Mcc: (TS17, RNA in situ) PMID:22016184; (TS14, RNA in situ) PMID:22016184; 1 more
- Mcm2: (TS17, RNA in situ) PMID:20059953; (TS15, RNA in situ) PMID:20059953; 2 more
- Mcm3: (TS17, RNA in situ) PMID:20059953; (TS19, RNA in situ) PMID:20059953; 1 more
- Mcm3ap: (TS17, RNA in situ) PMID:12466854; (TS22, RNA in situ) PMID:12466854
- Mcm4: (TS19, RNA in situ) PMID:20059953; (TS15, RNA in situ) PMID:20059953; 1 more
- Mcm5: (TS23, RNA in situ) PMID:21267068; (TS21, northern) PMID:9601985; 3 more
- Mcm6: (TS15, RNA in situ) PMID:20059953; (TS17, RNA in situ) PMID:20059953; 1 more
- Mcm7: (TS15, RNA in situ) PMID:20059953; (TS19, RNA in situ) PMID:20059953; 1 more
- Mdk: (TS19, RNA in situ) PMID:1689730; (TS21, RNA in situ) PMID:1689730

Structure: limb
Identifier: EMAPA:16405
Parent terms: is a appendage
Child terms with annotated genes: forelimb (2959); hindlimb (3384); limb musculature (878); limb skeleton (1255); limb mesenchyme (1554); limb ectoderm (281); limb epithelium (90); limb skin (151); limb bone (1250); limb long bone (1225); limb joint (131); limb segment (2424); limb nerve (13); limb connective tissue (8); limb tendon (38); limb tendon primordium (11)
